Organism: Homo sapiens
Source: miEAA, miRTarBase mature

microRNAs (5):
hsa-let-7a-5p, hsa-let-7e-5p, hsa-miR-192-5p, hsa-miR-215-5p, hsa-miR-26b-5p

microRNA set: NCBP1
